# Highly expressed in Smooth muscle cell subclavian artery

Organism: Homo sapiens
Source: miEAA, Cellular miRNAome Highly expressed mature

microRNAs (12):
hsa-miR-27a-3p hsa-miR-127-3p hsa-miR-143-3p hsa-miR-100-5p hsa-let-7f-5p hsa-miR-181a-5p hsa-miR-31-5p hsa-miR-125b-5p hsa-let-7a-5p hsa-miR-22-3p hsa-miR-21-5p hsa-let-7i-5p
